# retinal vein occlusion

Organism: Rattus norvegicus
Source: Rat Genome Database disease ontology annotations
Evidence codes: IEP expression pattern; ISO sequence orthology; ISS sequence or structural similarity

Blockage of the RETINAL VEIN. Those at high risk for this condition include patients with HYPERTENSION; DIABETES MELLITUS; ATHEROSCLEROSIS; and other CARDIOVASCULAR DISEASES.

Genes annotated directly (18):
- Kcnj10 (potassium inwardly-rectifying channel, subfamily J, member 10): IEP PMID:21487926
- Aqp1 (aquaporin 1): IEP PMID:21487926
- Il1b (interleukin 1 beta): IEP PMID:21487926
- Mmp2 (matrix metallopeptidase 2): ISO PMID:23791966
- Itga2 (integrin subunit alpha 2): ISO from CTD PMID:12928694 | susceptibility, ISO PMID:12928694
- Pon1 (paraoxonase 1): ISO PMID:18084236 | susceptibility, ISO PMID:23441121
- Serpine1 (serpin family E member 1): susceptibility, ISO PMID:15213845; ISO PMID:16244763
- Vegfa (vascular endothelial growth factor A): IEP PMID:21487926; ISO from CTD PMID:16680105
- F2 (coagulation factor II, thrombin): ISO PMID:22800650
- Fgf2 (fibroblast growth factor 2): IEP PMID:10342378
- Serpinf1 (serpin family F member 1): ISO PMID:21275514
- Il6 (interleukin 6): IEP PMID:21487926
- Nrp1 (neuropilin 1): ISS from MouseDO
- Vegfb (vascular endothelial growth factor B): IEP PMID:21487926
- Crp (C-reactive protein): ISO PMID:6720266
- Aqp4 (aquaporin 4): IEP PMID:21487926
- F5 (coagulation factor V): ISO PMID:10511031; ISO from CTD PMID:12022286 | onset, ISO PMID:16113792
- Mthfr (methylenetetrahydrofolate reductase): susceptibility, ISO PMID:10485556

Shown not to apply (3):
- F2 : no association, ISO PMID:14994919
- F5 : no association, ISO PMID:10634550
- Mthfr : no association, ISO PMID:23289804; ISO PMID:24250697

Further genes annotated to more specific terms (1):
- Proc (protein C, inactivator of coagulation factors Va and VIIIa)

Identifier: DOID:1727
Synonyms: occlusion of retinal vein; retinal vein occlusions; retinal vein thrombosis; RVO; thrombosis of retinal vein
Parent terms: is a retinal vascular occlusion; is a Venous Thrombosis
Child terms with annotated genes: venous tributary occlusion of retina (1); central retinal vein occlusion (2)
